glycosylphosphatidylinositol-N-acetylglucosaminyltransferase (GPI-GnT) complex
Canis lupus familiaris, Gene Ontology annotations

An enzyme complex that catalyzes the transfer of GlcNAc from UDP-GlcNAc to an acceptor phosphatidylinositol, the first step in the production of GPI anchors for cell surface proteins. The complex contains PIG-A, PIG-C, PIG-H, PIG-Q, PIG-P, and DPM2 in human, and Eri1p, Gpi1p, Gpi2p, Gpi15p, Gpi19p, and Spt14p in budding yeast.

Identifier: GO:0000506
Synonyms: GPI-GlcNAc transferase complex; GPI-GnT complex; GPI-N-acetylglucosaminyltransferase complex
Parent terms: is a membrane protein complex; is a endoplasmic reticulum protein-containing complex; is a transferase complex; part of endoplasmic reticulum membrane
Aspect: cellular component
Evidence codes: IBA biological aspect of ancestor; IEA electronic annotation

Genes annotated directly (4):
- DPM2 (dolichyl-phosphate mannosyltransferase subunit 2, regulatory): part of, IEA
- PIGC (phosphatidylinositol glycan anchor biosynthesis class C): part of, IBA; IEA
- PIGH (phosphatidylinositol glycan anchor biosynthesis class H): part of, IEA; IBA
- PIGQ (phosphatidylinositol glycan anchor biosynthesis class Q): part of, IEA
